# ZNF763 (zinc finger protein 763)

Organism: Homo sapiens
Source: ChEA3 tissue library, urinary
Content: genes co-expressed with the factor in samples of this tissue

Co-expressed genes (300):
ZNF136, MYL10, RP11-606M12.1, NBR2, C2orf80, SPACA7, RP11-791G16.2, AC009967.3, HEATR9, RP11-34P1.1, IAPP, TMC1, KLK10, RP11-347J14.4, FUT2BP, AC110926.4, YIPF4, PLA2G2C, RP11-333E13.4, HMGB1P39, AC108925.1, ZNF101, GABPB2, PRKN, ZNF7,
AC005176.2, AL360294.1, EIF3EP2, MILR1, RSPH10B2, RP11-229P13.2, MARCHF9, IZUMO1, SPRYD4, FAM177A1, ZNF789, OPA3, FANCD2OS, ARPIN, TSPAN10, AC010287.1, AC068044.1, ZNF599, ZNF766, PNLIPP1, VENTXP4, SETDB2, PCBD2, AC092933.4, MRLN,
MAGEB10, IDO2, DUSP28, PBOV1, NPAP1P3, RPS20P22, TAS2R3, ORAI2, GCNA, C3orf70, GCM1, AC006509.7, ZBTB8A, ARHGAP42P4, KRT8P29, ING5, RP11-266I3.1, PDILT, DZANK1, RP5-859M6.1, RP11-449H3.1, OR1AB1P, EPB41L4A, NOTO, TMPRSS7,
RPL30P11, CYB561A3, PEX26, ZNF713, RSPH3, PRR27, RP11-44D5.1, TERB2, CHST12, BPIFB5P, RPL21P135, HMGB3P21, DAPK2, YWHAQP5, XXBAC-BCX105G6.12, LY6G5C, C9orf85, RPL7AP65, PMCHL1, PSPN, SMAD2, SPATA31C1, APOF, RP11-648O15.1, POMT2,
FTLP10, TRIM73, ZBTB25, SLC35E3, MDM4, GATAD1, RPP14, DDX17, UBE2L5, GATD1, ZNF445, RP11-597G23.1, METTL2B, TSLIG1, LY6G5B, PLCXD1, CTD-2245F17.3, EPN1, FBXL20, TM2D1, AP006285.1, AP006285.2, RP11-1348G14.1, GMEB1, MTND4P30,
NEK9, CA5A, TNFRSF9, MAST1, FCAR, RP11-820K3.3, RP11-1016B18.1, UBE2Q2P2, PCDH11X, VTI1BP4, TYW5, GPN2, TRAPPC5, NDUFB4P8, NOL9, WDR73, TMEM192, COG8, DRC8, MPV17L, MTCO1P15, RBM23, FAM131A, HIF1AN, FBXO43,
EXD1, ART3, AGO3, AMD1P4, HSCB, C17orf75, ZDHHC24, RP11-10G12.2, STMND1, ZNF419, APOBEC3A, NANOG, HEMK1, TBXA2R, C15orf40, DNAJC5B, LRIG2, DHRS7B, RP1-296G17.3, RP5-961K14.2, CABP4, TRAF3IP2, COX6B2, RP11-444E17.6, TTLL10,
RP13-198D9.4, AC111200.2, ZNF383, BTBD10P2, TMEM67, GREB1, ZNF382, AKR1D1, ANKLE2, SCAND2P, LAT2, RPS27L, AL354828.2, VTI1A, AC010412.1, AC022405.1, NPAP1P2, RPL7AP2, AC016712.1, ZNF557, IL40, ARHGAP42P5, BTBD18, ST3GAL2, PRXL2C,
LRRC36, AC007325.1, SMIM7, AC073551.1, AP1M1, GTF2IRD2, STKLD1, DPY19L4, VHLL, RP11-231P20.2, NRDE2, MED28, KCNK6, RP11-286N22.8, TRMT10B, COQ6, TSPAN31, HSPE1P10, AC074019.2, KRABD2, UBE2V2, BCLAF3, SLC36A3, RP13-638C3.6, TMEM68,
AC013474.4, GP1BA, DCAF4L1, AC105339.1, AP3S2, NIPA2P4, SLC25A34, KCNJ14, RP4-675G8.3, SPATA21, CFAP300, MTND1P10, KIAA1958, MSS51, PRAM1, MORN3, SSU72, TCEANC, TVP23C, TRIM72, ZFR2, RP11-9E13.4, IRGQ, CEP19, HSH2D,
RP11-430G17.1, PSMD10P2, RPS6P20, ZNF431, TLCD2, AL353898.1, AP5S1, ZNF17, PCDHA10, LGSN, TRAPPC2, ARMH2, TRPC5, GFI1B, EEF1A1P40, IMMP1L, EFCAB11, TRPV1, ACAN, RPL10AP1, PLA2G4C, MTPAP, RPS18P13, TSLIG3C, RPL15P4,
MTCO3P21, EXOSC6, ZNF90P3, BCAS4, CASP7, RILPL1, ISLR2, DDX43P1, IZUMO2, RP11-483G21.3, GPR12, PCSK7, GEMIN6, KLB, ITGA2B, ARL5C, IGHVII-20-3, PPP1R27, CYP4F30P, MS4A5, DPPA2P2, SLC25A16, ETF1P2, ZNF891, RP11-452G18.1
